Organism: Mus musculus
Source: miEAA, miRTarBase mature

microRNAs (7):
mmu-miR-105, mmu-miR-26a-5p, mmu-miR-26b-5p, mmu-miR-466d-5p, mmu-miR-466i-5p, mmu-miR-466k, mmu-miR-466l-5p

microRNA set: Ceacam18
